Set: patient
Species: Homo sapiens
Database: Harmonizome dataset GeneRIF Biological Term Annotations
Set type: biological term
Association: gene-biological term associations from literature-supported statements describing functions of genes
Measurement: association by literature curation

Genes (1450):
AAAS, ABCA1, ABCA3, ABCA4, ABCB1, ABCB11, ABCC1, ABCC2, ABCC8, ABCD1, ABCG5, ABCG8, ABHD12, ABHD5, ABI1, ABL1, ACAD8, ACADM, ACE, ACKR3, ACP5, ACSL4, ACTA2, ACTN4, ACTR2,
ACVR1, ACY1, ADA, ADAM12, ADAMTS13, ADD1, ADGRE2, ADGRV1, ADIPOQ, ADORA2A, ADPGK, ADRA1A, ADRB1, ADRB2, ADSL, AFG3L2, AGER, AGL, AGR2, AGRN, AGT, AGTR1, AGTR2, AGXT, AHR,
AIP, AIRE, AKAP3, AKT1, ALAD, ALAS2, ALB, ALCAM, ALDH1A1, ALDH1A3, ALDH3A1, ALDH3A2, ALDH6A1, ALDOA, ALG11, ALK, ALMS1, ALOX12, ALOX12B, ALPL, ALS2, AMH, AMPH, ANG, ANGPT2,
ANKK1, ANPEP, ANXA1, AP3B1, APC, APOA1, APOA5, APOE, APOH, APP, APRT, APTX, AQP2, AQP4, AR, ARG1, ARHGEF9, ARID1A, ARID2, ARL6, ARNT, ARNT2, ARX, ASPA, ASS1,
ASXL1, ATAD3B, ATG5, ATM, ATOH7, ATP13A2, ATP1A1, ATP1A3, ATP2A2, ATP6V0A4, ATP6V1B1, ATP7A, ATP7B, ATXN2, ATXN7, ATXN8, ATXN8OS, AURKA, AURKB, AVPR2, AXL, B2M, B3GLCT, BACE1, BAG1,
BAG3, BAP1, BAX, BBS10, BBS12, BBS4, BCHE, BCL2, BCL2L1, BCR, BCS1L, BDKRB2, BDNF, BECN1, BEST1, BID, BIN1, BIRC5, BIRC7, BLM, BMAL1, BMI1, BMP2, BMPR1A, BMPR2,
BRAF, BRCA1, BRCA2, BRIP1, BSCL2, BST2, BTK, C3, C4B, C7, C9orf72, CA2, CA3, CA9, CACNA1A, CACNA1S, CADM1, CALB2, CAMTA1, CANT1, CASP3, CASP6, CASP8, CASP9, CASR,
CAT, CAV1, CAV3, CBS, CCKAR, CCKBR, CCM2, CCN6, CCNB1, CCND1, CCR5, CD14, CD151, CD163, CD19, CD22, CD24, CD244, CD247, CD248, CD274, CD2AP, CD34, CD36, CD4,
CD40, CD40LG, CD44, CD46, CD55, CD82, CD8A, CDAN1, CDC20, CDC42EP3, CDC73, CDCP1, CDH1, CDH13, CDH2, CDK5, CDK5RAP2, CDK6, CDK8, CDKN1C, CDKN2A, CDKN2B, CDNF, CDR2, CDX2,
CEACAM1, CEACAM5, CEBPA, CEBPE, CENPF, CEP85L, CFB, CFH, CFI, CFTR, CHD5, CHD7, CHEK1, CHEK2, CHGA, CHI3L1, CHIT1, CHM, CHMP2B, CHRM1, CHRNA4, CHRNA5, CHRND, CHRNE, CHST15,
CIITA, CIP2A, CKM, CLCN1, CLCN5, CLCN7, CLCNKB, CLDN16, CLDN18, CLDN19, CLDN7, CLIC1, CLIC4, CLN3, CLOCK, CLU, CNGA3, CNKSR3, CNP, CNR1, CNR2, CNTN4, COG7, COL11A1, COL11A2,
COL1A1, COL1A2, COL2A1, COL3A1, COL4A5, COL6A1, COL6A2, COL7A1, COL9A2, COMMD1, COMT, COX10, COX15, CP, CPA6, CPB2, CPNE3, CPS1, CPT1A, CPT2, CREBBP, CRH, CRHR1, CRIPTO, CRKL,
CRP, CRX, CSE1L, CSF1, CSF1R, CSF2, CSF2RA, CSF3, CSF3R, CSK, CST3, CTAG2, CTLA4, CTNNB1, CUL3, CUX1, CXCL10, CXCL12, CXCL14, CXCL16, CXCL8, CXCR4, CXCR5, CYBB, CYLD,
CYP11A1, CYP11B1, CYP1A1, CYP1B1, CYP21A1P, CYP21A2, CYP26A1, CYP27A1, CYP27B1, CYP2C19, CYP2C8, CYP2C9, CYP2D6, CYP2E1, CYP3A4, CYP3A5, CYP4F2, CYP4V2, CYP7B1, D2HGDH, DBH, DCK, DCLRE1C, DCN, DCX,
DDB2, DDC, DDR1, DDX18, DDX3X, DDX5, DEFB1, DEFB104A, DEL22Q11.2, DES, DHPS, DIO2, DISP1, DKC1, DMD, DNAJA3, DNASE1L1, DNM2, DNMT1, DNMT3B, DOHH, DOK7, DPYD, DPYSL5, DRD2,
DRD3, DRD4, DSC2, DSG1, DSG2, DSP, DVL2, DYRK1A, DYSF, E2F1, ECE1, ECE2, EDA, EDN1, EDNRA, EDNRB, EEF2, EGFR, EGR1, EGR2, EHMT1, EIF2AK3, EIF2B2, EIF2B4, EIF3A,
EIF4B, EIF4E, EIF4EBP1, EIF5A, EIF5A2, ELANE, ELAVL1, ELF4, ELK1, ENAH, ENAM, ENG, ENO1, ENO2, EPAS1, EPC1, EPCAM, EPHA3, EPHB2, EPM2A, EPO, ERBB2, ERBB3, ERBB4, ERCC1,
ERCC2, ERCC5, ERCC6, ERG, ESR1, ESR2, ETFDH, ETV1, ETV6, EVC2, EWSR1, EXT1, EXTL3, EZH2, F10, F11, F12, F13A1, F2, F2R, F3, F5, F7, F8, F9,
FABP3, FABP5, FAH, FANCD2, FANCI, FAS, FASLG, FASN, FBN1, FBXW7, FCGR2A, FCGR2B, FCGR3A, FCN1, FERMT1, FERMT3, FGA, FGB, FGD1, FGF14, FGF2, FGF23, FGFR1, FGFR1OP2, FGFR2,
FGFR3, FGFRL1, FGG, FH, FHL1, FHOD1, FKBPL, FKRP, FKTN, FLCN, FLG, FLI1, FLNA, FLNB, FLT1, FLT3, FMO3, FMR1, FOLH1, FOSB, FOXC1, FOXC2, FOXF1, FOXN1, FOXO3,
FOXP3, FRA11A, FRS2, FSHR, FUS, FXN, FXYD2, G6PC3, G6PD, GAA, GABRA1, GABRG2, GAD2, GALNT11, GALT, GAMT, GAPDH, GAS5, GAS6, GATA1, GATA2, GATA3, GATA4, GATA6, GBA1,
GCH1, GCK, GDAP1, GDF15, GDF5, GEMIN2, GFAP, GFI1, GH1, GHR, GHSR, GJA1, GJA5, GJB1, GJB2, GJB3, GJB6, GJC2, GLA, GLDC, GLRA1, GLRX3, GNA11, GNA12, GNA13,
GNAQ, GNAS, GNE, GNL3, GNPTAB, GNRHR, GNS, GOLGA3, GOLM1, GP1BA, GP6, GPBAR1, GPC3, GPR143, GPR34, GPX1, GPX3, GRHPR, GRIA2, GRIA3, GRIN2B, GRM1, GRM2, GRM5, GRN,
GSTM1, GSTP1, GSTT1, GUCA1B, GYG1, H19, H2AX, H3-4, HAMP, HAX1, HBA1, HBA2, HBB, HCN1, HCN4, HDAC1, HESX1, HEXA, HEXB, HFE, HGF, HIF1A, HJV, HLA-A, HLA-B,
HLA-DRB1, HLA-F, HMBS, HMGA2, HMGCL, HMMR, HMOX1, HNF1A, HNRNPA2B1, HOXA1, HOXA11, HOXA13, HOXA9, HOXA@, HOXD3, HP, HPRT1, HPS1, HPS5, HPSE, HR, HRAS, HRH3, HSD11B1, HSD17B12,
HSD17B4, HSP90AA1, HSP90AB1, HSP90B1, HSPA1B, HSPA4, HSPA5, HSPB1, HSPD1, HTR1A, HTR1B, HTR2A, HTRA1, HTRA2, HTT, HYAL1, ICAM1, ICAM2, ICAM3, ID1, ID2, ID4, IDH1, IDH2, IDS,
IDUA, IER3, IFI30, IFN1@, IFNA1, IFNG, IFNL3, IGF1, IGF1R, IGF2, IGFBP1, IGFBP2, IGFBP3, IGFBP4, IGFBP5, IGHE, IKZF1, IKZF2, IKZF3, IL10, IL10RA, IL10RB, IL11, IL12RB1, IL17A,
IL18, IL1A, IL1B, IL1R2, IL1RN, IL22, IL23A, IL2RA, IL2RG, IL32, IL33, IL4, IL6, ING1, INPP5E, INS, INSL3, INSR, INVS, IQCB1, IRAK4, IRF6, IRS1, IRS4, ISCA1,
ITGA2, ITGA2B, ITGA3, ITGA4, ITGA6, ITGA7, ITGAM, ITGAV, ITGB1, ITGB1BP2, ITGB2, ITGB3, ITIH5, JAG1, JAK1, JAK2, JAK3, JPH3, KAT5, KCND1, KCND2, KCNE3, KCNH2, KCNIP3, KCNJ1,
KCNJ11, KCNJ2, KCNJ5, KCNJ8, KCNQ1, KCNQ2, KCNV2, KDR, KEAP1, KIF11, KIFC2, KIR2DL1, KIR2DL3, KIR2DS5, KIR3DL1, KISS1R, KIT, KL, KLF5, KLF6, KLF8, KLK15, KLK3, KLK5, KLK6,
KMT2A, KRAS, KRIT1, KRT10, KRT17, KRT18, KRT19, KRT5, KRT9, L1CAM, L2HGDH, LAMA1, LAMA2, LAMA3, LAMB1, LAMC1, LAMP2, LARS1, LCN2, LDB3, LDHA, LDLR, LEF1, LEO1, LEP,
LGALS1, LGALS8, LGALS9, LGMN, LHCGR, LHX3, LHX4, LIFR, LITAF, LMAN1, LMBRD1, LMF1, LMNA, LOC647275, LORICRIN, LOX, LOXL1, LPL, LPXN, LRP1, LRP2BP, LRRK2, LYN, LYST, MACC1,
MACROD2, MACROH2A1, MAG, MAGEA3, MAGEC2, MAN2B1, MAOA, MAPK8, MAPT, MASP1, MASP2, MBD2, MBD5, MBL2, MC2R, MC4R, MCFD2, MCL1, MCM4, MCOLN1, MDM2, MDM4, MDS2, MECP2, MEFV,
MEN1, MET, MFN2, MGAM, MGMT, MICA, MID1, MIF, MIR10B, MIR122, MIR146A, MIR146B, MIR181B1, MIR200B, MIR200C, MIR21, MIR210, MIR211, MIR23B, MIR31, MIR374A, MIR93, MITF, MKI67, MKKS,
MLANA, MLC1, MLH1, MLH3, MLLT1, MMAA, MMAB, MMEL1, MMP2, MMP3, MMP9, MPG, MPO, MPZ, MRAP, MSH2, MSH6, MSI1, MSLN, MSN, MST1, MST1R, MSTN, MT-ATP6, MT-ATP8,
MT-CO1, MT-CO3, MT-CYB, MT-ND1, MT-ND5, MT-TE, MT-TK, MT-TL2, MT-TR, MTDH, MTHFR, MTM1, MTMR12, MTMR14, MTOR, MTR, MTRR, MTTP, MUC1, MUC2, MUSK, MUTYH, MVK, MYB, MYC,
MYD88, MYH2, MYH9, MYO7A, MYOC, MYOT, NAGS, NAMPT, NAT1, NAT2, NBEA, NBN, NCAN, NCF1, NCOR2, NDP, NDRG1, NDUFS1, NDUFS4, NDUFS6, NDUFS7, NDUFV3, NEB, NES, NEU1,
NEWENTRY, NF1, NF2, NFE2L2, NFIB, NFKB1, NHEJ1, NHERF1, NHLRC1, NIPBL, NKX2-1, NLRP3, NLRP7, NME1, NME2, NNAT, NNMT, NOD2, NOP16, NOS1, NOS1AP, NOS2, NOS3, NOTCH1, NOTCH3,
NPC1, NPC2, NPM1, NPPB, NPR1, NR0B1, NR1H2, NR1H3, NR2E3, NR3C1, NR4A2, NR4A3, NR5A1, NRIP1, NRXN1, NTN1, NTRK1, NUMA1, NUP214, NYX, OFD1, OPA1, OPA3, OPN4, OPRM1,
OPTN, ORMDL3, OSTM1, OTC, OTOF, OTX2, P2RX7, P2RY1, P2RY12, P2RY2, P2RY4, PAFAH1B1, PALB2, PALM2AKAP2, PANK2, PARK7, PARP1, PAX3, PAX6, PAX9, PC, PCA3, PCCA, PCCB, PCDH15,
PCDH19, PCM1, PCNA, PCNT, PDCD10, PDCD4, PDE11A, PDE1A, PDE6B, PDGFB, PDGFRA, PDGFRB, PDHA1, PDHB, PDPN, PEA15, PEPD, PER1, PER2, PER3, PERP, PEX11B, PEX13, PEX14, PEX2,
PFN1, PGR, PHACTR2, PHEX, PHF8, PHIP, PHLPP1, PHOX2B, PIAS4, PICK1, PIK3CA, PIK3CG, PIK3R1, PINK1, PIP4K2B, PIP5K1B, PITX2, PKD1, PKD2, PKHD1, PKLR, PKP2, PLA2G6, PLAT, PLAUR,
PLEC, PLG, PLK1, PLP1, PML, PMM1, PMM2, PMP22, PMS2, POLB, POLG, POLG2, POLH, POMC, POMT1, PON2, PORCN, POSTN, POU1F1, PPARG, PPM1F, PPP1R13L, PPP1R1B, PRDM16, PREX1,
PRF1, PRKCD, PRKCG, PRKDC, PRKN, PRKRA, PRNP, PROC, PROM1, PROP1, PROS1, PRPH2, PRPS1, PRRT2, PRSS1, PRSS57, PRX, PSEN1, PSEN2, PSMA3, PSMB5, PSMB7, PTCH1, PTEN, PTGER3,
PTGS1, PTGS2, PTH, PTHLH, PTK2, PTP4A1, PTP4A3, PTPN11, PTPN22, PTPRC, PTPRN2, PTTG1, PTX3, PVALB, PYCARD, PYGB, QKI, RAB27A, RAB7A, RAB8A, RAC1, RAG1, RAG2, RALGAPA1, RAN,
RANBP2, RAPSN, RARA, RASA1, RAX, RB1, RBP4, RCVRN, REG1A, RELA, RET, RFK, RFXAP, RGS4, RIGI, RLBP1, RMRP, RNASE3, RNU4ATAC, ROBO3, ROCK2, RP1, RP1L1, RPE65, RPGR,
RPGRIP1, RPGRIP1L, RPL19, RPL35A, RPL5, RPS10, RPS14, RPS17, RPS19, RRM1, RS1, RUNX1, RUNX3, RXFP2, RYR1, RYR2, S100A4, S100A6, S100B, SACS, SALL1, SBDS, SCGB2A2, SCGB3A2, SCN1A,
SCN1B, SCN2A, SCN3A, SCN4A, SCN5A, SCN9A, SCNN1A, SCO2, SDC1, SDHB, SDHC, SDHD, SEC62, SECISBP2, SELENON, SEMA3E, SERAC1, SERPINB3, SERPINC1, SERPINE1, SERPING1, SETBP1, SETX, SFN, SGCE,
SGSH, SH2D1A, SH3BP2, SH3PXD2A, SHC1, SIGLEC9, SIL1, SIRT1, SIRT2, SKP2, SLC12A3, SLC16A1, SLC16A4, SLC19A1, SLC19A2, SLC1A1, SLC22A1, SLC22A12, SLC22A5, SLC25A1, SLC25A13, SLC25A15, SLC25A22, SLC25A32, SLC25A4,
SLC26A4, SLC27A4, SLC28A1, SLC29A1, SLC2A1, SLC2A9, SLC30A1, SLC30A6, SLC34A3, SLC39A1, SLC39A6, SLC3A1, SLC40A1, SLC45A2, SLC4A4, SLC5A1, SLC6A19, SLC6A2, SLC6A4, SLC6A8, SLC9A6, SLURP1, SMAD4, SMAD9, SMARCA4,
SMARCAL1, SMARCB1, SMC1A, SMN1, SMN2, SMPD1, SNAI2, SNCA, SNX1, SNX3, SOD1, SOD2, SOST, SOX10, SOX2, SOX9, SPANXC, SPARC, SPAST, SPEN, SPG11, SPG7, SPINK1, SPINK5, SPP1,
SPR, SPRED1, SPRED2, SQLE, SRC, SRD5A2, SRY, SS18, SSTR1, ST14, ST6GALNAC4, STAR, STAT1, STAT2, STAT3, STAT5A, STAT5B, STK11, STK4, STRA6, STS, STUB1, STX16, STXBP2, SULF1,
SUMO1, SURF1, SVEP1, SYNE1, TACSTD2, TAP1, TAP2, TARDBP, TAS2R38, TBX2, TBX20, TBX4, TCIRG1, TCN1, TCOF1, TECTA, TEK, TERC, TERT, TET1, TET2, TFAP4, TFE3, TFF3, TFG,
TFPI, TGFA, TGFB1, TGFB3, TGFBI, TGFBR2, TGM1, TGM2, TH, THAP1, THBD, THBS1, TIMM8A, TIMP1, TIMP3, TK2, TKTL1, TLR2, TLR4, TLR9, TMC6, TMC8, TMEM127, TMEM70, TMF1,
TMPRSS2, TMSB4Y, TNF, TNFRSF11B, TNFRSF1A, TNFRSF1B, TNFRSF8, TNFSF11, TNFSF13, TNNI3, TNNT2, TNXB, TOP3A, TOR1A, TP53, TP63, TP73, TPH2, TPI1, TPM1, TPM2, TPM3, TPM4, TPMT, TPSAB1,
TRA2B, TREX1, TRIM37, TRPC6, TRPS1, TRPV3, TSC2, TSHR, TSPO, TTPA, TTR, TUBG1, TWIST1, TWNK, TYMP, TYMS, TYR, U2AF1, UBQLN2, UCHL1, UGT1A1, UGT1A4, UGT1A6, UHRF1, UNC13D,
UPB1, USH2A, USP22, UTS2, VAPB, VASH1, VAX1, VCAM1, VCL, VCP, VDR, VEGFA, VEGFC, VEGFD, VHL, VIM, VKORC1, VKORC1L1, VPREB1, VPS13A, VPS33B, VSX2, VWF, WAS, WASF2,
WASF3, WDR62, WFDC2, WNT5A, WRAP53, WRN, WT1, WWOX, WWTR1, XAF1, XDH, XIAP, XPO1, XRCC1, XRCC3, XRCC4, YAP1, YWHAE, YWHAG, ZAP70, ZBTB16, ZEB1, ZFYVE19, ZNF148, ZRSR2
